MP_EMBRYONIC_LETHALITY_BETWEEN_IMPLANTATION_AND_PLACENTATION
Mus musculus, MSigDB 2026.2.Mm, Mammalian Phenotype Ontology

death anytime between the point of implantation and the initiation of placentation (Mus: E4.5 to less than E9)

Exact source: MP:0009850

Members (555):
2310011J03Rik, a, Aasdhppt, Abce1, Acaca, Acly, Actr8, Acvr1, Adamts9, Adnp, Ago2, Ahctf1, Ak2, Alas1, Alg5, Amd1, Amot, Anapc2, Ankmy2, Anln, Ap2s1, Apc, Apex1, Arc, Arf1,
Arhgap21, Arhgap29, Arhgef7, Arid1a, Ash2l, Atad3a, Atoh8, Atp2a2, Atp6v0a1, Atp6v1f, Atr, Atxn10, B4gat1, Bap1, Bard1, Bcas3, Bcs1l, Becn1, Birc5, Bmp4, Bmp5, Bmpr1a, Bmpr2, Borcs6, Bptf,
Brca1, Brca2, Btf3, Bub1, Bub1b, Bub3, Bysl, Caml, Casc3, Ccdc174, Ccdc59, Ccdc93, Ccna2, Cct3, Cdan1, Cdc20, Cdc25a, Cdc40, Cdc42, Cdc45, Cdc7, Cdh1, Cdin1, Cdk12, Cdk2ap1,
Cdx2, Cenpa, Cenpe, Cenpo, Cenpu, Chchd4, Chek1, Chka, Chmp4b, Chrd, Ciao3, Clns1a, Clpx, Cmtr1, Cog1, Copb2, Cops2, Cops3, Cops5, Cops6, Cpap, Cript, Cse1l, Csnk2b, Ctdnep1,
Ctnnb1, Cul1, Cul3, Cxxc1, Cyc1, Cyfip1, Cyp17a1, Dab2, Dad1, Dapk3, Dbr1, Ddx24, Ddx3x, Ddx46, Ddx59, Ddx6, Dgcr8, Dhps, Dhx29, Dhx36, Dhx8, Dhx9, Dicer1, Dido1, Dis3l,
Dld, Dmbt1, Dnaaf2, Dnaaf5, Dnaja3, Dnajc13, Dnm2, Dolk, Donson, Dpagt1, Dpy30, Drap1, Dsg2, Dsp, Dut, Dync1h1, E4f1, Eef1e1, Efl1, Efnb2, Egfr, Eif2s2, Eif4e, Eif5a, Eipr1,
Elf5, Ell, Elof1, Eno1, Eomes, Epb41l5, Ercc3, Espl1, Ets2, Exosc1, Exosc7, Ext1, Ext2, Ezh2, Fars2, Fastkd5, Fbn1, Fbxl5, Fdxr, Fermt2, Fgf4, Fgfr1, Fgfr2, Fgl2, Fh1,
Fignl1, Fktn, Flcn, Frs2, Fxn, Gadd45gip1, Gapdh, Gata4, Gata6, Gclc, Gcsh, Gdf3, Gemin2, Gemin4, Gemin6, Gfm1, Gins1, Gins4, Gjb3, Glrx3, Glul, Gmnn, Gmppb, Gne, Gnl3,
Gnpnat1, Gpi1, Gpx4, Grb2, Gspt1, Gucy1b1, H2az1, Hand1, Hars2, Haus4, Hbs1l, Hdhd2, Hgs, Hif1a, Hinfp, Hk2, Hlcs, Hnf1b, Hnrnpc, Hsd17b12, Hsp90b1, Hspd1, Htt, Hyou1, Idh3a,
Ilk, Ino80, Ints11, Ints6, Ipo11, Ipo9, Ippk, Isca1, Iscu, Itgb1, Kat8, Kdm1a, Kif11, Kitl, Kmt2b, Knl1, Kpnb1, Lama1, Lamb1, Lamc1, Lamtor1, Lias, Lig3, Lims1, Lin52,
Lin9, Lonp1, Lrpprc, Lsm2, Lsm4, Ltbp2, Macf1, Mad2l1, Map1b, Mapk1, Mars2, Matr3, Max, Mbd3, Mbip, Mbtps2, Mcm10, Mcm4, Mdm2, Mdm4, Med1, Med12, Mepce, Met, Metap2,
Metrn, Mettl16, Mettl3, Mga, Mis18a, Mnat1, Mob4, Mrc1, Mrpl22, Mrpl3, Mrpl41, Mrpl44, Mrps18c, Mrps22, Mrps25, Mst1r, Mtap, Mtbp, Mtch2, Mtif3, Mtor, Mtpap, Mtx2, Mybl2, Myh9,
Myl1, Naf1, Nanog, Nars2, Nbn, Ncapd3, Ncapg2, Ncdn, Nckap1, Ndel1, Ndrg3, Ndufa11, Ndufa9, Ndufs8, Ndufv2, Nelfb, Nes, Nf2, Nfe2l1, Nhlrc2, Nle1, Nmt1, Noc4l, Nodal, Nr4a3,
Nr5a2, Nr6a1, Nrbp1, Nrf1, Nup133, Nup54, Nup62, Nup93, Nus1, Odc1, Orc2, Osbp, Pafah1b1, Palb2, Parg, Pax3, Pax6, Paxip1, Pcbp1, Pcsk5, Pdcd10, Pelo, Pfas, Pfdn2, Pfkfb3,
Pgm3, Phb1, Phb2, Phf5a, Pi4ka, Pik3c3, Pik3cb, Pikfyve, Pitpnb, Pkm, Pknox1, Plk4, Pmpcb, Pofut2, Poglut1, Pold1, Pold3, Pole, Polg, Polg2, Polr3g, Pot1a, Pou2f1, Pou5f1, Pphln1,
Ppp1r10, Ppp1r12a, Ppp1r8, Ppp2ca, Ppp4c, Pprc1, Prickle1, Prmt1, Psmd4, Psmd7, Psmg1, Ptbp1, Pten, Ptk2, Ptpmt1, Ptpn11, Qki, Rab10, Rab11a, Rab6a, Rac1, Rack1, Rad50, Rad51, Rad51b,
Rad51c, Rae1, Rai1, Ramac, Rangap1, Rapgef1, Rbbp6, Rbpj, Rbx1, Rev3l, Rexo2, Rfk, Rgs4, Ric8a, Rint1, Rpl38, Rps27, Rptor, Ruvbl2, Rybp, S100a8, Sall4, Sart3, Sbds, Sco2,
Sdhaf2, Sdhd, Sec24c, Sec31a, Secisbp2, Sepsecs, Serpinb5, Serpind1, Setd1a, Setdb1, Sf1, Sin3a, Ska2, Skic2, Skic3, Slc2a3, Slc34a2, Slc40a1, Smad2, Smad4, Smarca5, Smarcb1, Smarcc1, Smg1, Smn1,
Snai1, Snrnp40, Sox2, Spint2, Sprn, Sptssa, Srrt, Srsf1, Srsf2, Ssrp1, Stat3, Stim1, Strn3, Stx4a, Stxbp3, Suds3, Supt4a, Supv3l1, Surf4, Suz12, T, Tada3, Taf10, Taf1b, Tal1,
Tardbp, Tbc1d14, Tbcd, Tefm, Tenm4, Terf1, Tfap2c, Tgfbrap1, Tgs1, Thap11, Thoc5, Thoc7, Timeless, Timm22, Tinf2, Tjp2, Tln1, Tlx2, Tmem41b, Tnnt2, Tomm70a, Top3a, Tpi1, Tpk1, Tpm1,
Tpt1, Traip, Trim28, Trim33, Trit1, Trmt5, Trmu, Trpm7, Tsen54, Tsg101, Tshz2, Tti1, Ttk, Tubgcp4, Twnk, Txn1, Txnrd1, Uba3, Ube2i, Ube2m, Ube2n, Ugcg, Ugdh, Unc45b, Upf1,
Upf3a, Uqcr10, Urod, Usp16, Usp5, Usp7, Utp25, Vav1, Vegfa, Vmp1, Vps13d, Vps35l, Vps39, Vps41, Vps45, Washc4, Wdhd1, Wdr1, Wdr25, Wdr73, Wee1, Xrcc1, Ylpm1, Zbtb17, Zbtb24,
Zfp24, Zfp281, Zfp568, Zfp949, Zfr
